arteriolosclerosis
Homo sapiens, Alliance of Genome Resources disease annotations

An arteriosclerosis that is characterized by thickening of the wall of the small arteries and arterioles, caused by deposition of hyaline material in the wall or concentric smooth muscle wall hypertrophy, and results in lumen narrowing and tissue ischemia.

Identifier: DOID:5162
Synonyms: Arterioloscleroses
Parent terms: is a arteriosclerosis
Evidence codes: IEP expression pattern

Associated genes (1):
- C3 (complement C3): marker, IEP PMID:22863782
